Organism: Rattus norvegicus
Source: Rat Genome Database, Mammalian Phenotype annotations

Genes whose perturbation gives this phenotype (1):
- Brca2 (BRCA2, DNA repair associated): PMID:16964288

Phenotype: decreased eye anterior chamber depth
reduced distance between the iris and the cornea at the center plane (maximum distance) of the eye anterior chamber compared to controls
Identifier: MP:0031212
Synonyms: reduced eye anterior chamber depth; shallow eye anterior chamber
Parent terms: is a abnormal eye anterior chamber depth
